Transcription factor: ZNF609 (zinc finger protein 609)
Species: Homo sapiens
Database: ChEA3 tissue library, prostate
Content: genes co-expressed with the factor in samples of this tissue

Co-expressed genes (300):
CREBBP, CLEC16A, KMT2D, MRTFB, UBAP1L, VPS53, SRRM2, TNRC6A, HERC1, CLK3, TACC2, SETBP1, CGNL1, ERC1, SRCAP, ZZEF1, HECTD4, KANSL1, YLPM1, CDK12, KMT2A, C2CD3, ATXN2, MCF2L, SIK2,
AKAP13, SMG6, TNRC6B, NPIPB4, MIDEAS, CSPG4P12, CHD2, ASH1L, EP400, SMG1P1, CACNA1C, FBXL20, WNK1, MACF1, DNHD1, RP11-274B21.1, SMG1, PCSK7, SMG1P3, NRIP2, RREB1, MYO9A, VPS13D, LA16C-431H6.6, ARID1B,
SHANK2, EP300, RALGAPA1, PLEKHM1P1, KATNIP, EHMT1, PIGL, RP11-188C12.2, SPDYE16, GOSR1, TSSC2, HYPK, CFLAR, HERC2, PHLDB1, FARP1, SMAD2, RNF213, DIP2C-AS1, TNRC6C, SMG1P7, MLXIP, IRGQ, CHD6, EFCAB12,
KMT2C, SLC24A1, CCDC88C, FRMD4A, CATSPER2, ZBTB16, PPP1R12B, STARD9, SMG1P4, TP53BP1, ARHGAP17, EXOSC6, PHF12, KIAA1217, ENOSF1, PPP1R13B, ASPG, CLMN, ZNF445, NUMA1, SNX29, RASEF, HERC2P9, CIITA, SLC22A20P,
LRRC37A4P, MECP2, TEP1, C15orf40, SYNRG, MLYCD, EP400P1, NRDE2, MYO18A, POLR2J3, BPTF, AC010970.2, SPG11, ZNF483, RP11-10O17.1, CRACR2A, PEX26, KLC1, PEAK1, RP11-347C12.1, LRP1, NEDD4, AL136097.1, SYNE2, ZNF814,
NBPF9, MLLT6, ZNF592, ACOT11, AF111168.1, MORC4, RP11-124L9.2, NR4A1, SORBS1, VMAC, ZNF462, GARRE1, MPDZ, CHD9, AC004813.1, VPS13C, ACACB, RORA, ATG2B, PBX1, GSDMB, MPV17L, NLRC3, SBF2, LRCH3,
NUTM2D, AGO3, MARF1, ATXN3, NUTM2B, SVIL, METTL21A, SIPA1L3, TVP23C, ZNF277, SMARCC2, WTIP, AC017081.1, AC017081.3, ARL17B, REV3L, MGA, EVC, SETD1B, SH3GL1P1, GTF2IRD2, LRRC37A3, AHNAK, ARIH1, NCOR2,
NPIPB3, HELB, WDR73, RSKR, FMN1, KDM4B, LIG3, PHF21A, MBD5, FAM241A, HOOK3, AFF1, PIEZO2, MAGI1, CHST12, CUX2, ZNF106, LRP6, AP000347.2, ZNF875, ZBTB25, NBEA, RILPL2, NPIPB5, AC009060.1,
CDKL5, ZNF587, MDM4, NUTM2G, CCDC125, GOLGA3, ACSF3, HIC1, STAG3, ZNF532, NFASC, ZNF236, PKD1P6, ZNF470, DIP2A, NT5DC3, UBN2, SPATA31G1, ZNF562, ATM, NFIC, NFAT5, CNKSR3, ZNF431, MAML2,
RP11-216M21.1, UTRN, PTPRS, ZNF891, SCAND2P, SLC35E3, MED13L, DPY19L2P2, ATF7IP, L3MBTL1, GSG1, ARHGAP8, ZNF841, SYT17, DOP1B, CARINH, NCOA6, TRIM56, WDFY3, DACH1, FOXN3, SAMD4B, ZNF417, RABGAP1L, CDHR5,
RPAP2, IGSF9B, KIAA1328, TNS1, RP11-452D2.2, ZNF407, RP11-192H23.4, TSC1, LRCH1, ZNF506, N4BP2L2, ACAP1, RAI1, VTI1A, FAM227A, PCCA, GPATCH2L, ZNF587B, RFFL, LRRC37A2, PLEKHA5, TET2, PARP11, BICRA, PHYKPL,
NHSL2, SYT2, MAP3K12, DDX17, KIAA1671, BLTP1, STAT3, SNX33, TRIM66, SFT2D2, AKNA, ZKSCAN1, RC3H1, CRTC3, MAML3, ANKS3, SLC27A1, FMNL3, SIN3A, LDLRAD4, TCF7, MGRN1, MSI2, LPP, SYNE1
